# retinitis pigmentosa 31

Organism: Homo sapiens
Source: Rat Genome Database disease ontology annotations
Evidence codes: EXP inferred from experiment; IAGP association of genotype and phenotype

A retinitis pigmentosa that has material basis in mutation in the TOPORS gene on chromosome 9p21.

Genes annotated directly (1):
- TOPORS (TOP1 binding arginine/serine rich protein, E3 ubiquitin ligase): EXP from CTD; IAGP from ClinVar; IAGP from OMIM; 3 more

Identifier: DOID:0110391
Synonyms: RP31; TOPORS-related condition; TOPORS-RELATED DISORDERS; TOPORS-related retinopathy
Parent terms: is a retinitis pigmentosa
